# familial temporal lobe epilepsy 1

Organism: Homo sapiens
Source: DISEASES (Jensen lab), knowledge channel; confidence from 1 to 5

A temporal lobe epilepsy characterized by autosomal dominant inheritance of partial seizures originating from the temporal lobe that are often accompanied by auditory symptoms and that has material basis in heterozygous mutation in the LGI1 gene on chromosome 10q24.

Genes annotated directly: confidence 5, MedlinePlus (4):
- DEPDC5 (DEP domain containing 5, GATOR1 subcomplex subunit)
- RELN (reelin)
- MICAL1 (microtubule associated monooxygenase, calponin and LIM domain containing 1)
- LGI1 (leucine rich glioma inactivated 1)

Identifier: DOID:0060748
Synonyms: ADLTE; ADPEAF; AUTOSOMAL DOMINANT EPILEPSY WITH AUDITORY FEATURES; Autosomal Dominant Lateral Temporal Lobe Epilepsy; Autosomal dominant partial epilepsy with auditory features; ETL1
Parent terms: is a autosomal dominant disease; is a temporal lobe epilepsy; is a sleep disorder
